MOB2 (Homo sapiens): relations recorded in curated interaction databases

MOB2 interacts with ACTA2 (BioGRID) [PMID 33961781]; AMER1 (BioGRID) [PMID 37536630]; ARHGAP11B (IntAct/BioGRID) [PMID 32203420]; ARHGAP35 (IntAct/BioGRID) [PMID 32203420]; ATG3 (IntAct/BioGRID) [PMID 32296183]; ATP2B1 (BioGRID) [PMID 37536630]; BRPF1 (BioGRID) [PMID 37536630]; BRWD1 (BioGRID) [PMID 37536630]; BSG (BioGRID) [PMID 37536630]; CCDC61 (BioGRID) [PMID 37536630]; CCDC88A (BioGRID) [PMID 37536630]; CCDC90B (IntAct/BioGRID) [PMID 32296183]; CD44 (BioGRID) [PMID 37536630]; CDK1 (IntAct/BioGRID) [PMID 29128334]; CEP131 (BioGRID) [PMID 37536630]; CEP89 (IntAct/BioGRID) [PMID 26638075]; COQ2 (IntAct/BioGRID) [PMID 29128334]; COX15 (IntAct/BioGRID) [PMID 29128334]; CSTPP1 (BioGRID) [PMID 37536630]; DARS2 (BioGRID) [PMID 35831314]; DEPDC1B (BioGRID) [PMID 32203420]; ECHDC3 (BioGRID) [PMID 35831314]; EIF4A3 (BioGRID) [PMID 23084401]; EPHA2 (BioGRID) [PMID 37536630]; ESR1 (BioGRID) [PMID 33731348].
MOB2 interacts with FAAP20 (IntAct/BioGRID) [PMID 32296183]; FARP1 (BioGRID) [PMID 37536630]; FLOT1 (BioGRID) [PMID 37536630]; FRA10AC1 (IntAct/BioGRID) [PMID 32296183]; GLUD1 (BioGRID) [PMID 37536630]; HLA-A (BioGRID) [PMID 37536630]; HMGB1 (BioGRID) [PMID 32203420]; HSD17B4 (BioGRID) [PMID 35831314]; ITPA (BioGRID) [PMID 35831314]; KIAA0753 (BioGRID) [PMID 37536630]; KIF22 (BioGRID) [PMID 37536630]; KRI1 (BioGRID) [PMID 37536630]; LAMTOR5 (BioGRID) [PMID 33961781]; LATS1 (BioGRID) [PMID 35941108]; LCK (BioGRID) [PMID 37536630]; LRRC49 (BioGRID) [PMID 37536630]; MAGOH (BioGRID) [PMID 23084401]; MAP2K1 (BioGRID) [PMID 37536630]; MAPT (IntAct) [PMID 35063084]; MED17 (BioGRID) [PMID 37536630]; MED20 (BioGRID) [PMID 37536630]; MED4 (IntAct/BioGRID) [PMID 25281560]; MICALL2 (BioGRID) [PMID 35831314]; MIIP (IntAct/BioGRID) [PMID 32296183]; MN1 (BioGRID) [PMID 31839203].
MOB2 interacts with MOB1A (IntAct/BioGRID) [PMID 24255178, 37536630]; MOB1B (IntAct/BioGRID) [PMID 24255178, 37536630]; MUC13 (BioGRID) [PMID 37536630]; MYH10 (BioGRID) [PMID 24981860]; MYH9 (BioGRID) [PMID 24981860]; MYL12B (BioGRID) [PMID 24981860]; NAP1L5 (BioGRID) [PMID 24981860]; NBN (BioGRID) [PMID 37536630]; NDRG2 (HPRD) [PMID 15067004]; NRDC (BioGRID) [PMID 16061636]; NSFL1C (BioGRID) [PMID 37536630]; NTAQ1 (IntAct/BioGRID) [PMID 32296183]; OR5H1 (IntAct/BioGRID) [PMID 32296183]; PAGE4 (BioGRID) [PMID 32698014]; PDF (BioGRID) [PMID 33961781]; PDHB (BioGRID) [PMID 37536630]; PFKFB2 (BioGRID) [PMID 24981860]; PHPT1 (BioGRID) [PMID 35831314]; PIK3R1 (BioGRID) [PMID 32203420]; PLPBP (BioGRID) [PMID 24981860]; PPHLN1 (BioGRID) [PMID 37536630]; PPID (BioGRID) [PMID 35831314]; PPM1A (BioGRID) [PMID 24981860]; PRKAR1A (IntAct/BioGRID) [PMID 31980649]; RAB14 (BioGRID) [PMID 35831314].
MOB2 interacts with RACGAP1 (IntAct/BioGRID) [PMID 32203420]; RAD50 (BioGRID) [PMID 37536630]; RBM14 (BioGRID) [PMID 35831314]; RETREG3 (IntAct/BioGRID) [PMID 32296183]; RHOBTB1 (BioGRID) [PMID 31871319]; RHOBTB2 (BioGRID) [PMID 31871319]; RIGI (BioGRID) [PMID 32513696]; ROBO1 (BioGRID) [PMID 37536630]; SCAMP1 (BioGRID) [PMID 37536630]; SCYL2 (BioGRID) [PMID 24981860]; SFT2D2 (IntAct/BioGRID) [PMID 32296183]; SLC12A2 (BioGRID) [PMID 37536630]; SLC4A7 (BioGRID) [PMID 37536630]; SNAP23 (BioGRID) [PMID 37536630]; SOAT1 (IntAct/BioGRID) [PMID 29128334]; STIM1 (BioGRID) [PMID 35831314]; STK38 (IntAct/BioGRID/HPRD) [PMID 15067004, 20624913, 25852190, 32707033, 33961781, 35831314 and 2 more]; STK38L (IntAct/BioGRID) [PMID 15067004, 20624913, 24366813, 24981860, 25852190, 28514442 and 6 more]; STOML2 (BioGRID) [PMID 37536630]; TFAP2A (IntAct) [PMID 24835590]; TOP2B (BioGRID) [PMID 37536630]; TP53 (BioGRID) [PMID 37536630]; TRIM24 (IntAct/BioGRID) [PMID 24981860]; TXNL1 (BioGRID) [PMID 37536630]; UBE2O (BioGRID) [PMID 36273042].
MOB2 interacts with UBR5 (BioGRID) [PMID 37536630]; UFL1 (BioGRID) [PMID 32807901]; UNK (BioGRID) [PMID 29395067]; USP11 (BioGRID) [PMID 37536630]; VAMP3 (BioGRID) [PMID 37536630]; VANGL1 (BioGRID) [PMID 37536630]; VANGL2 (BioGRID) [PMID 37536630]; VCP (BioGRID) [PMID 37536630]; VDAC1 (IntAct/BioGRID) [PMID 29128334]; VPS33B (BioGRID) [PMID 37536630]; VRK3 (BioGRID) [PMID 28927264]; WDR6 (BioGRID) [PMID 37536630]; YARS2 (BioGRID) [PMID 35831314]; YWHAE (IntAct/BioGRID) [PMID 36931259]; ZRANB1 (BioGRID) [PMID 35944360].